Organism: Arabidopsis thaliana
Source: Gene Ontology annotations
Aspect: biological process
Evidence codes: IDA direct assay; IEA electronic annotation

Genes annotated directly (6):
- DiT2.2 (dicarboxylate transporter 2.2): involved in, IEA
- DIT2.1 (dicarboxylate transport 2.1): involved in, IDA PMID:12154133
- CAT5 (cationic amino acid transporter 5): involved in, IDA PMID:15377779
- BAT1: involved in, IEA
- AAT1 (amino acid transporter 1): involved in, IDA PMID:15377779; IDA PMID:8618839
- UMAMIT44 (nodulin MtN21 /EamA-like transporter family protein): involved in, IEA

Further genes annotated to more specific terms (3):
- AAP1 (amino acid permease 1)
- UMAMIT14 (nodulin MtN21 /EamA-like transporter family protein)
- AT3G01760 (Transmembrane amino acid transporter family protein)

GO term: L-glutamate transmembrane transport
The directed movement of L-glutamate across a membrane by means of some agent such as a transporter or a pore.
Identifier: GO:0015813
Parent terms: is a L-glutamate import; is a L-alpha-amino acid transmembrane transport
Child terms with annotated genes: L-glutamate import across plasma membrane (4)
